# toll-like receptor signaling pathway

Organism: Canis lupus familiaris
Source: Gene Ontology annotations
Aspect: biological process
Evidence codes: IBA biological aspect of ancestor; IEA electronic annotation

The series of molecular signals initiated by a ligand binding to a toll-like receptor of a target cell. Toll-like receptors directly bind pattern motifs from a variety of microbial sources to initiate an innate immune response.

Genes annotated directly (6):
- TIFAB (TIFA inhibitor): involved in, IBA
- TLR2 (toll like receptor 2): involved in, IEA; IBA
- TLR1 (toll like receptor 1): involved in, IEA; IBA
- TLR8 (toll like receptor 8): involved in, IBA; IEA
- TLR9 (toll like receptor 9): involved in, IBA; IEA
- LRRC19 (leucine rich repeat containing 19): involved in, IBA

Genes annotated directly: involved in, IEA (13):
LRTM1, LY96, TLR3, BCL10, TLR5, MAPKAPK3, PLCG2, NFKBIZ, TLR7, MAPKAPK2, UNC93B1, RPS6KA3, TLR4

Further genes annotated to more specific terms (7):
RELA, RAB11FIP2, TICAM1, TICAM2, MYD88, IRF3, PRKCE

Identifier: GO:0002224
Synonyms: TLR signaling pathway; toll-like receptor signalling pathway
Parent terms: is a pattern recognition receptor signaling pathway
Child terms with annotated genes: MyD88-dependent toll-like receptor signaling pathway (3); MyD88-independent toll-like receptor signaling pathway (6); toll-like receptor TLR1:TLR2 signaling pathway (2); toll-like receptor TLR6:TLR2 signaling pathway (3)
